ZNF569 (zinc finger protein 569)
Homo sapiens, ChEA3 tissue library, other lower GI

Content: genes co-expressed with the factor in samples of this tissue

Co-expressed genes (300):
TLCD4-RWDD3, RAB11FIP2, C21orf91, UBE2Q2, TAF1A, ZFP69B, C2orf69, RP11-814E24.3, SPIN4, HAUS6, ERI1, GTF2A1, MOSMO, CTD-2062F14.2, ZNF354C, ZNF614, AC008914.1, MFAP3, C18orf54, RP11-526D8.11, RP11-611L7.2, TMEM167A, PDE6C, CATSPERE, ZNF92,
RP11-210N13.1, NXT2, YAP1, CUL5, CTD-2623N2.3, ANKRD18EP, SYCP2, BBS10, RP3-468K18.6, RP13-210D15.8, GRPEL2, ERGIC2, ZNF726, ATG4C, CBR4, FOXD4L5, RP11-724O16.1, CBLL1, POT1, ERLEC1P1, DPY19L4, NBEAP3, WDR89, ZBTB33, ZRANB2,
ZNF107, EFCAB7, STAM2, AC069282.6, TRIM60P18, CTD-2561J22.2, ZNF816-ZNF321P, TAS2R20, ZBTB6, TMEM263, ZFP69, BNIP3P17, OSTCP1, PCNP, TIGD7, G2E3, GABPA, SOCS4, PABPC5, CHIC1, ALG10B, RAB18, VN1R83P, AACSP1, BMI1,
ZNF572, IFT80, PURB, RP11-255H23.5, PDIK1L, FAM76B, ZBED8, FGFR1OP2, JRKL, AC007000.10, RP11-562I5.1, ZNF721, ZFP1, DCD, RP11-258C19.4, CCNJ, ZNF670, MANEA, ZNF404, ALG6, RBM45, VN1R81P, TRIM23, CEP85L, SNX16,
ZNF181, AASDHPPT, B4GALT6, ETAA1, INSL4, TRUB1, RP11-478C6.6, AC073415.2, MTX3, RP11-686D22.3, ZNF117, TRNT1, LIN9, RP11-242D8.2, HNRNPU, SYNCRIP, DDX6, DPY19L2P1, DCAF17, TUBE1, ZNF770, RP11-678L1.1, SPCS3, CALM2P2, SLC25A36,
GNPDA2, ZBTB26, HLTF, RBAK, RPRD1A, GTF2H2C_2, ZNF420, RANP4, GPR135, ZDHHC17, QKI, SLC22A16, RP11-562I5.2, CTC-493P15.2, EPM2AIP1, ARL13A, ZBED5, ZDHHC20, B3GALNT1, ZNF25, RFXAP, ZFP2, NFYB, BORA, ZNF260,
AEBP2, BCLAF1, ZNF41, ZNF887P, RP11-488L18.4, ZNF510, ZNF17, MIS12, SGPP1, JMY, RP11-517P14.7, CGGBP1, RP11-397J20.1, RP3-382I10.7, RP11-64D22.1, SEPTIN14, CTDSPL2, AC079753.4, FBXO11, PRKRA, DSCC1, MSANTD3-TMEFF1, RP11-603J24.9, GOLGA8J, BMS1P16,
SMIM17, ZNF878, ZNF300, IFT70A, MBLAC2, ZNF146, PHF6, PFN1P2, GOLT1B, TIMM9P2, POLI, RP11-110I1.5, CBFB, SMC6, VPS26A, ZNF732, NOXRED1, CTAGE7P, FXR1, SMARCAD1, DNAJB14, CCSAP, BAG4, RP11-586E1.1, TTC14,
RP11-474D14.2, WDR5B, ZNF781, LYSMD3, ZNF137P, BNIP3P39, CNTNAP3P1, RP11-573M3.3, RP11-390G14.1, RB1, GXYLT1, SLC25A40, RP11-382D8.3, ELOVL4, ZNF182, SUV39H2, RP11-458F8.1, PPP1CB, SFPQ, DIMT1, MFAP3L, ZNF449, IGIP, VN1R108P, RPS6KB1,
MAP4K5, PRPF40A, RP11-326C3.16, IPO7, PARPBP, INTS2, CREB1, ELOCP19, UBE2FP3, RIMOC1, SMARCA5, SPATA2P1, RP1-7G5.5, ERVFRD-3, FAM199X, ZNF354A, ENPP5, FGF8, EIF3EP1, RAD23B, TRAPPC13, BMS1P10, FMR1, FRS2, PRPS1P2,
ZFP28, L3MBTL3, RUMY4, PABPC4L, CHORDC1, TMEM123, IMPACT, CARNMT1, RP4-800G7.3, TRAPPC6B, TAF5, RAD50, AC008746.5, PMP2, YWHAZP4, ZXDB, NHS, OCLM, MYBL1, FKTN, JKAMP, GPR180, ZNF658B, AP1S2, SRSF10,
NEDD1, PTAR1, ZNF253, ZNF680, ADO, ZNF624, GOPC, POLR2KP1, AGGF1P8, RNF146, ZNF326, TIAL1, PATE2, RP11-1365D11.1, RP11-797H7.1, ARL15, RRM2B, BNIP3P26, TRMT5, ZNF682, CRYZP1, MSTN, RP11-30L15.4, RMP64, OOSP1P2
